PD229284
Homo sapiens, Probes & Drugs

Targets (16):
- PAX8 (paired box 8): cellular pActivity 5.55
- TEAD4 (TEA domain transcription factor 4): cellular pActivity 5.4
- HSF1 (heat shock transcription factor 1): cellular pActivity 5.89
- NPSR1 (neuropeptide S receptor 1): biochemical pActivity 4.9
- LMNA (lamin A/C): biochemical pActivity 5.5
- NTSR1 (neurotensin receptor 1): biochemical pActivity 5.6
- HTT (huntingtin): biochemical pActivity 4.45
- ALDH1A1 (aldehyde dehydrogenase 1 family member A1): biochemical pActivity 4.4
- TGR: biochemical pActivity 5.95
- KMT2A (lysine methyltransferase 2A): biochemical pActivity 4.75
- RAD51 (RAD51 recombinase): biochemical pActivity 6.63
- MAPT (microtubule associated protein tau): biochemical pActivity 4.75
- YAP1 (Yes1 associated transcriptional regulator): cellular pActivity 5.4
- RORC (RAR related orphan receptor C): biochemical pActivity 4.45
- DNAB: biochemical pActivity 5.91
- MEN1 (menin 1): biochemical pActivity 4.75
